Organism: Mus musculus (genes given as human orthologs)
Source: ChEA3, literature ChIP-seq library
Content: genes bound by the factor in one published ChIP-seq study

Putative targets (1605):
AATF, ABAT, ABCB6, ABCC1, ABCD2, ABCG4, ABHD4, ABTB1, ACACA, ACACB, ACAP1, ACKR5, ACOT1, ACOT11, ACP2, ACP5, ACR, ACRBP, ACSL6, ACSM2A, ACTR2, ADAM11, ADAM12, ADAM18, ADAM29,
ADAMTS1, ADAMTS20, ADAMTS5, ADARB2, ADCY3, ADCY5, ADCY9, ADCYAP1R1, ADGRB1, ADH4, ADM, ADORA1, ADRA1A, AEBP1, AFG3L2, AGBL5, AGL, AGPAT3, AGR2, AGT, AHCYL1, AHNAK, AIFM2, AIRE, AKAP11,
AKAP6, AKAP9, ALCAM, ALDH1A3, ALDH1L1, ALG13, ALG3, ALKBH2, ALKBH6, ALLC, ALOX12, ALPI, ALPK1, AMN, ANAPC5, ANGPT2, ANK1, ANKAR, ANKDD1B, ANKRD39, ANKRD46, ANKS1A, ANKS3, ANKZF1, ANO2,
ANO7, ANTXR1, ANXA13, ANXA8, AOC3, AP2M1, APC2, APOC3, APOF, APP, ARB2A, ARFGEF2, ARHGAP28, ARHGEF10L, ARID1B, ARID3C, ARL13B, ARL4D, ARL6, ARPC2, ART4, ARVCF, ASAP3, ASB2, ASF1A,
ASGR1, ASIC1, ASIC4, ASPNAT, ASTN1, ATF4, ATF7IP, ATG10, ATG9B, ATP1B2, ATP2A2, ATP5F1A, ATP5MK, ATP6V1B2, ATP6V1E1, ATP7B, ATP9A, ATRNL1, ATXN1, ATXN2, AZIN1, B3GNT4, B3GNT5, BACH1, BAG2,
BAG5, BAHCC1, BAZ2A, BCL2L12, BCL6, BCL6B, BHLHE23, BHLHE41, BMP1, BMP2K, BOC, BOK, BOLA2, BPHL, BPIFC, BRD1, BRI3BP, BRINP2, BRMS1, BTBD2, BTN1A1, C1QL4, C4BPA, CAB39L, CABLES1,
CACNA1E, CACNG2, CACNG4, CACYBP, CADM4, CAGE1, CALHM2, CALR, CAMK2G, CAMK2N2, CAMLG, CAMSAP2, CAPN9, CAPZA1, CAPZB, CARD10, CASC3, CASP7, CASS4, CATSPERB, CBLB, CBS, CBX2, CBX7, CCDC102A,
CCDC134, CCDC136, CCDC142, CCDC85C, CCDC9, CCL4, CCL7, CCM2, CCN4, CCNL1, CCNO, CCT5, CCT7, CD24, CD2BP2, CD300C, CD300LB, CD302, CD40, CD55, CD63, CD79A, CD96, CDADC1, CDC16,
CDC42, CDC42BPA, CDC42BPG, CDC42EP1, CDC42EP4, CDC42EP5, CDC5L, CDC6, CDH20, CDK11B, CDK14, CDK15, CDK2AP2, CDK5R1, CDK5R2, CDR2L, CEP164, CEP295NL, CEP76, CEP97, CERS5, CFAP44, CFB, CFL1, CGGBP1,
CHAD, CHCHD10, CHD3, CHMP4B, CHODL, CHRD, CHRM3, CHRND, CHRNE, CHTF8, CIAO2A, CIBAR2, CILP, CIMAP1C, CIMIP2B, CIRBP, CLCA1, CLCN1, CLCN2, CLDN12, CLDN14, CLDN3, CLEC16A, CLEC3A, CLN3,
CLN5, CLPX, CLRN1, CLTC, CMPK1, CMTM3, CMTM8, CMTR1, CNGA2, CNIH2, CNNM4, CNOT12, CNOT2, CNPY3, CNTFR, COBLL1, COG1, COG3, COL13A1, COL14A1, COL5A1, COL6A1, COL7A1, COL8A1, COL9A1,
COPG1, COQ6, COQ8A, CORO1C, CORO2A, CORO7, COX6A1, COX7A2L, COXFA4L2, CPEB4, CPLX4, CPNE5, CPNE7, CPS1, CPT1A, CREB1, CREB3L3, CREBBP, CRKL, CRY1, CRYAA, CRYBG1, CRYGN, CSE1L, CSF3R,
CST8, CSTF2T, CTLA4, CTNNBL1, CTPS1, CTRL, CTTNBP2, CTXN1, CUL9, CUX1, CYB5D2, CYB5R2, CYGB, CYP7B1, CYP8B1, CYS1, DAAM2, DAB2IP, DACT1, DAGLB, DAO, DAP, DAPP1, DAZAP1, DCBLD2,
DCPS, DCTN3, DDOST, DDR1, DDR2, DDT, DDX19B, DDX50, DDX52, DENND1A, DERL1, DEXI, DGKB, DGKD, DHPS, DHRS11, DHRS13, DHX58, DIO1, DIP2C, DIPK1B, DIRAS2, DKK4, DLG1, DLG2,
DLG5, DLK2, DLX3, DLX4, DMRTB1, DMXL1, DNAAF5, DNAJB14, DNAJB2, DNAJB3P, DNAJB7, DNAJC18, DNAJC4, DNM1L, DNMT3A, DNPEP, DNTT, DOK7, DPH1, DPP10, DR1, DRC4, DRD2, DSCC1, DTNB,
DUSP3, DVL1, DVL3, DZIP3, EAF2, ECE2, ECHDC2, ECSCR, EFNB2, EFNB3, EFS, EFTUD2, EGLN3, EGR1, EGR2, EIF2AK3, EIF2B1, EIF2B5, EIF2D, EIF4A2, EIF4E1B, EIPR1, ELFN1, ELK4, ELL3,
ELP3, EML6, ENPP7, ENTPD1, ENTREP1, EP400, EPC1, EPHA10, EPHA2, EPHA3, EPHA4, EPHA5, EPHA6, EPHB3, EPM2A, ERAL1, ERBB2, ERICH1, ERMN, ERP27, ESCO1, ESPN, ESX1, EVA1B, EXT2,
EZH1, F3, F7, FABP3, FABP5, FADS1, FAF2, FAM107B, FAM135A, FAM161B, FAM184A, FAM193A, FAM20A, FAM234A, FAM43A, FAM50A, FAM53A, FASTKD4, FBF1, FBLN1, FBLN2, FBRSL1, FBXL16, FBXL18, FBXL6,
FBXO36, FBXO38, FBXO39, FBXO41, FBXO7, FBXW4, FCAMR, FCMR, FDX2, FERMT2, FERMT3, FGF7, FGF8, FGFR1, FGR, FHDC1, FHIP2B, FIBCD1, FIBP, FILIP1L, FKBP2, FKBP5, FLOT2, FLRT1, FLRT3,
FLT1, FLVCR1, FLYWCH2, FNDC3A, FOS, FOXA1, FOXJ1, FOXK1, FOXO3, FSCN2, FUT4, FYTTD1, FZD7, FZD8, FZR1, GAD1, GALNT2, GALNTL5, GALR2, GALR3, GAR1, GARIN3, GAS6, GBGT1, GCK,
GCLM, GCNT7, GDF3, GEM, GFAP, GFOD1, GGA3, GGT1, GH1, GHDC, GIMAP8, GINS1, GIPC3, GLB1L3, GLI3, GLIPR1L2, GLIS2, GLO1, GLP2R, GLT1D1, GNA12, GNAT1, GNB1, GNB3, GNL2,
GNRH1, GOLGA7B, GOSR1, GP1BA, GP5, GPBP1, GPER1, GPR107, GPR150, GPR151, GPR18, GPR183, GPR21, GPR3, GPR34, GPR68, GPSM1, GRB7, GREB1, GRIN2A, GRM4, GRM5, GRSF1, GRXCR2, GSDMD,
GSG1L, GSK3B, GSPT1, GSTM5, GSX2, GTF2E1, GTPBP4, GTSE1, GUCA1B, GUCY1A2, GZMA, H2AC6, H3-3B, H4C2, H4C8, HACE1, HAGHL, HAND1, HCAR1, HCRT, HDHD2, HEATR3, HEG1, HES1, HES3,
HGSNAT, HIC1, HIGD1B, HIRA, HLF, HLX, HMGB1P1, HMGCR, HMGN2, HNRNPA2B1, HNRNPM, HOMEZ, HOXC13, HRK, HS6ST1, HSD17B2, HSP90AA1, HTR2B, HTR3B, HTT, HUNK, HUS1, HYAL3, IAH1, ICA1L,
ICMT, IDI1, IFI44, IFIH1, IFNGR1, IFNK, IFNL2, IFT57, IGF2BP2, IGF2R, IGFBP2, IGSF9B, IKBKE, IL10, IL17B, IL18BP, IL20RA, IL31RA, IL9, INHA, INTS7, IP6K3, IPCEF1, IPMK, IQGAP2,
IRF6, IRGQ, IRS1, IRS2, ISL2, ITFG1, ITGA6, ITGA7, ITGB3, JAM2, JCHAIN, JMJD4, JPH3, JPT1, KALRN, KBTBD11, KBTBD7, KCNA1, KCNA4, KCNE1, KCNE4, KCNG3, KCNH3, KCNH4, KCNIP1,
KCNJ12, KCNK3, KCNN3, KCNQ3, KCTD12, KCTD5, KCTD7, KDM2A, KDM4B, KIF12, KIF3C, KIF5B, KLC2, KLF11, KLF16, KLF6, KLHDC8A, KLHL18, KLHL24, KLHL27, KLHL42, KMO, KMT5B, KMT5C, KREMEN1,
KRT12, KRT19, KRT24, KRT26, KRT31, KRT32, KRT33A, KRT7, KRT83, KRTAP10-4, KRTAP11-1, KRTAP17-1, KRTAP3-2, KRTAP4-16, KRTAP4-4, KRTAP4-8, KRTAP4-9, KRTAP9-1, KSR2, L2HGDH, L3MBTL1, LACTB2, LAMC1, LARP4B, LASP1,
LAX1, LBP, LBR, LBX1, LCLAT1, LCMT1, LDLRAD2, LDLRAD3, LECT2, LEMD1, LEP, LFNG, LGALS1, LGALS2, LHX3, LIG4, LIMA1, LIMD1, LIMK1, LIN52, LLGL2, LMAN1, LMAN1L, LMAN2, LMBRD1,
LMBRD2, LMF2, LMLN, LMNB1, LMO4, LMTK1, LNPK, LPAR3, LPCAT1, LRFN3, LRP10, LRPAP1, LRRC46, LRRC55, LRRC58, LRRC63, LRRC8A, LSG1, LSM14B, LSM2, LSM6, LSS, LTBP2, LTN1, LUC7L,
LXN, LY6D, LY6G5C, LY6G6D, LY86, LYPD2, LYPD5, LYPD6, LYVE1, LZTR1, MAB21L1, MACROD1, MAFA, MALAT1, MANEAL, MAP2K2, MAPDA, MAPK1, MAPK1IP1L, MAPKBP1, MARK2, MASP1, MATN2, MCM9, MCU,
MDK, MDM2, MDP1, MED10, MED24, MEIS1, MIAT, MIB1, MIDN, MIF4GD, MIR126, MIR135B, MIR146B, MIR148B, MIR195, MIR199B, MIR208B, MIR328, MIR335, MIR34A, MIR451A, MIR568, MIR582, MIR598, MKKS,
MKNK2, MLYCD, MMP2, MN1, MND1, MOAP1, MOB3A, MORC3, MORN3, MPG, MPHOSPH6, MPP4, MPV17L, MR1, MREG, MRPL1, MRPL10, MRPL12, MRPL15, MRPL20, MRPL36, MRPL58, MSI2, MSLNL, MST1,
MT3, MTARC1, MTERF2, MTF1, MTHFD2, MTMR11, MTMR12, MTMR4, MTMR9, MTNR1B, MTSS1, MTX2, MYBPHL, MYCBP2, MYCN, MYH1, MYH2, MYH3, MYH4, MYL6, MYL7, MYLK2, MYO18B, MYOZ2, NAA15,
NAA16, NAA25, NAA60, NAGLU, NAGS, NAP1L1, NAP1L5, NAV1, NBL1, NBR1, NCALD, NCAPH, NCOA5, NDUFB2, NDUFB7, NDUFV1, NEAT1, NEB, NEDD4, NEDD8, NEFH, NEFL, NEUROG1, NF2, NFATC2IP,
NFE2L2, NFE2L3, NGDN, NGEF, NHEJ1, NICN1, NISCH, NKX2-2, NKX2-3, NKX3-1, NLK, NLRC3, NME1, NME2, NMNAT2, NOL7, NOS1AP, NOSTRIN, NOTUM, NOVA2, NPAS2, NPAS4, NPDC1, NPL, NPLOC4,
NPRL2, NPVF, NPY5R, NR0B2, NR1I3, NR2C1, NR2C2, NR4A1, NR5A1, NRAP, NRG4, NRIP1, NRP2, NRTN, NRXN2, NT5M, NTRK2, NTSR2, NUBP1, NUDT16L1, NUFIP2, NUMA1, NUMB, NUP214, NVL,
NXPE3, NXPE4, NXPH1, NXT1, OAS3, OBP2A, OBSCN, ODC1, OIT3, OLIG2, ONECUT3, OPN3, OSBPL10, OSBPL2, OTOR, OTP, OTUB1, P3H2, PABPC1L, PABPC4, PADI1, PADI3, PADI6, PAK2, PANK3,
PANX2, PARK7, PARVB, PARVG, PATE3, PBK, PBX3, PCDH8, PCDHA1, PCDHA8, PCDHGA2, PCDHGA8, PCDHGB1, PCDHGB4, PCNX1, PCTP, PDC, PDCL2, PDE10A, PDE1C, PDE4A, PDE4D, PDE6D, PDE6G, PDE9A,
PDK1, PDPN, PDS5A, PDSS2, PDXP, PEF1, PELP1, PES1, PEX1, PEX10, PEX14, PFAS, PFKL, PFN1, PFN3, PGAP6, PGBD5, PGS1, PHACTR1, PHB1, PHB2, PHF11, PHF2, PHF21A, PHLDA1,
PHLDB2, PHOX2A, PHOX2B, PHPT1, PIAS2, PID1, PIEZO1, PIGO, PIGQ, PIGZ, PIK3CB, PILRA, PIP4K2C, PIP5K1C, PITPNA, PITPNB, PITPNC1, PITRM1, PKHD1L1, PKNOX1, PLA2G12B, PLA2G4E, PLAAT1, PLAU, PLCL2,
PLCXD2, PLEK2, PLEKHA1, PLEKHH3, PLEKHN1, PLIN4, PLK1, PLK3, PLPP4, PLSCR3, PLXNC1, PMF1, PMP2, PMS1, PNKD, PNLIPRP1, PNMA1, PNPLA3, PODXL2, POFUT1, POFUT4, POGK, POLQ, POLR2G, POLR2J,
POLR3A, POMT1, POU5F2, POU6F2, PPARA, PPARD, PPHLN1, PPIL1, PPL, PPM1B, PPP2CB, PPP2R5D, PPY, PQBP1, PRDM13, PRDM16, PRDM2, PRELID3B, PREX1, PRKAB1, PRKAG3, PRKAR2A, PRKCA, PRLH, PROCR,
PROK1, PROK2, PROM1, PROZ, PRR15L, PRR5, PRSS38, PSEN1, PSMB11, PSMB3, PSMD6, PTGES, PTGR1, PTMS, PTP4A2, PTPN13, PTPRA, PTPRG, PTPRN, PTPRU, PUF60, PUS1, PVALB, PWP2, PXMP4,
PXT1, PYY, QRICH2, QSOX2, QTRT1, QTRT2, RAB11B, RAB18, RAB23, RAB26, RAB29, RAB3D, RAB44, RAB9B, RAC2, RAD18, RALB, RALGAPA2, RALGDS, RALY, RANBP3, RANBP9, RAP1A, RAPH1, RARG,
RASGEF1C, RASSF6, RBM22, RBM43, RBM4B, RBMS1, RCBTB1, RCE1, RCOR2, RECQL4, REEP6, RELN, REM2, RFC4, RFFL, RFNG, RGL3, RGS8, RHBDF1, RHD, RHEB, RHOG, RHOQ, RIC3, RIC8B,
RICTOR, RIGI, RILP, RIMBP3, RMND5B, RNASEH1, RNASEH2B, RNASEK, RNF103, RNF112, RNF114, RNF144B, RNF157, RNF24, RNU12, ROBO1, ROBO2, ROGDI, ROR1, RPA1, RPGRIP1L, RPL13, RPL14, RPL22L1, RPL35A,
RPL7L1, RPRD2, RPS14, RPS6KA1, RPS6KB1, RPS7, RRAGD, RRN3, RRP7A, RSAD1, RSAD2, RSPO1, RSPO2, RTBDN, RTN4RL2, RWDD2A, RWDD2B, SACK1D, SAG, SALL1, SAMD14, SAR1B, SART1, SBK2, SCARB2,
SCD5, SCGN, SCML2, SCN3A, SCRN1, SCRN2, SCRT1, SCUBE1, SDCCAG8, SDF2L1, SDK2, SEC14L1, SEC14L4, SEC16A, SEC61A1, SEC63, SEH1L, SEL1L, SEL1L2, SEMA3A, SEMA3G, SEMA5A, SEMA5B, SEMA6D, SENP5,
SERHL, SERPINA9, SERPINB5, SERPINB8, SERPINI2, SF1, SF3B4, SFT2D2, SGSH, SH2B2, SH3BGRL2, SH3BP4, SH3BP5L, SHB, SHBG, SHC2, SHC3, SHMT2, SHPK, SINHCAF, SIRT7, SIT1, SKP1, SLBP, SLC12A8,
SLC13A3, SLC13A5, SLC15A2, SLC16A1, SLC16A11, SLC16A6, SLC16A9, SLC17A1, SLC19A3, SLC1A6, SLC22A8, SLC25A19, SLC25A20, SLC25A39, SLC25A44, SLC26A11, SLC26A4, SLC29A3, SLC29A4, SLC2A10, SLC2A4, SLC2A9, SLC30A4, SLC32A1, SLC35A1,
SLC35C1, SLC35F5, SLC35H1, SLC36A1, SLC38A2, SLC38A3, SLC38A6, SLC38A8, SLC39A1, SLC43A2, SLC45A3, SLC45A4, SLC46A3, SLC4A1, SLC67A2, SLC6A4, SLC7A4, SLC7A6, SLFNL1, SMAD4, SMAGP, SMC1B, SMIM11, SMTN, SMURF2,
SMYD3, SNAP29, SNAPC2, SNCAIP, SNORA62, SNORA64, SNORD11, SNORD19, SNORD1C, SNORD22, SNORD53, SNRNP25, SNRNP35, SNRPF, SNX16, SNX25, SNX30, SNX32, SOAT2, SOCS3, SOHLH2, SORCS3, SOX1, SOX2-OT, SOX5,
SP2, SP5, SP6, SPAG5, SPATS2, SPC25, SPDYA, SPEG, SPIB, SPIN1, SPINK13, SPINK7, SPOCK1, SPP2, SRD5A2, SRGAP3, SRL, SRP68, SRPRA, SRRM3, SRRT, SSR2, SSTR5, ST18, STAP2,
STIMATE, STK35, STOML1, STRIP1, STXBP5L, SUDS3, SUSD2, SUSD3, SUZ12, SVOP, SYCP1, SYCP2, SYN2, SYNC, SYNDIG1L, SYNM, SYT2, TAAR5, TACO1, TACR2, TACR3, TADA1, TAF11, TAF12, TAF7,
TAGLN3, TAS1R1, TATDN1, TBC1D2, TBC1D23, TBC1D7, TBC1D8, TBX21, TCERG1, TCF12, TCF15, TCF25, TCF4, TCHP, TCL1A, TCN2, TCP11L1, TDRD7, TEAD3, TEC, TEKT4, TENM2, TERC, TET1, TEX13A,
TFB1M, TFEB, TFRC, TG, TGIF2, THAP7, THPO, THRA, TIFAB, TIGD2, TIGD3, TIMELESS, TIMM22, TIMM50, TIMM9, TIRAP, TKFC, TLE2, TLK1, TLX3, TM7SF3, TMBIM4, TMBIM6, TMCC3, TMEM106A,
TMEM116, TMEM120B, TMEM151B, TMEM183A, TMEM184B, TMEM198, TMEM209, TMEM218, TMEM39A, TMEM44, TMEM50B, TMEM63A, TMEM70, TMEM71, TMEM79, TMEM88, TMEM98, TMEM9B, TMPRSS5, TMPRSS7, TMTC1, TNC, TNF, TNFAIP2, TNFSF15,
TNK1, TNK2, TNKS, TNNC1, TNNI3, TNS3, TOMM70, TOR1B, TPD52L2, TPR, TRA2B, TRAF2, TRAFD1, TRAP1, TRAPPC3, TRARG1, TREH, TRIM14, TRIM15, TRIM16, TRIM29, TRIM3, TRIM33, TRIM40, TRIM9,
TRIO, TRIP4, TRMT5, TRPC4AP, TRPC7, TRPM2, TRPM8, TSEN54, TSFM, TSNAX, TSPAN10, TSPAN18, TSPAN8, TSPYL3, TSPYL4, TSR2, TTBK1, TTC1, TTC16, TTC21A, TTC22, TTC29, TTC39B, TTC8, TTC9B,
TTL, TTYH2, TUBA1B, TUBA4A, TUFT1, TUG1, TUSC2, TVP23B, UBAC1, UBE2D2, UBE2E3, UBE2V2, UBL3, UBL7, UBN2, UBTD2, UBXN11, UFSP1, UGT1A1, UGT1A9, UNCX, UPF3A, UPK3B, UQCR11, USF1,
USP25, USP37, USP40, USP44, USP7, UTP23, VANGL1, VCL, VDAC2, VEGFA, VPS26A, VPS37B, VPS41, VPS8, VRK3, VWC2, VWCE, WASHC3, WASL, WBP2NL, WDFY1, WDFY4, WDR26, WDR27, WDR37,
WDR54, WDR81, WDSUB1, WFS1, WNK4, WNT4, WNT7A, WNT8A, WSB1, WSCD1, WSCD2, XRCC6, XRN1, YARS2, YBX1, YDJC, YEATS2, YLPM1, YPEL1, YWHAE, YWHAG, ZAR1L, ZBED4, ZBTB10, ZBTB40,
ZBTB41, ZBTB8A, ZC3H11A, ZC3H12A, ZC3H7A, ZCCHC14, ZCCHC8, ZDHHC14, ZDHHC21, ZDHHC3, ZDHHC8, ZEB1, ZFAND2A, ZFHX4, ZFP36L2, ZFYVE16, ZIC5, ZMIZ2, ZMYM4, ZMYND10, ZNF148, ZNF496, ZNHIT2, ZRANB1, ZSCAN10,
ZSCAN20, ZSCAN5B, ZW10, ZYG11A, ZYG11B

Experiment (factor, PMID, method, cell type, species): NEUROD2 26341353 CHIPSEQ CORTEX MOUSE
